Organism: Homo sapiens
Source: Orphanet rare diseases and associated genes

Associated genes (1):
- BPTF (bromodomain PHD finger transcription factor): disease-causing germline mutation(s), PMID:33522091

Disease: BPTF-related intellectual disability-facial dysmorphism-skeletal anomalies syndrome
Identifier: ORPHA:686482
Parent terms: is a Multiple congenital anomalies/dysmorphic syndrome-intellectual disability; is a Genetic multiple congenital anomalies/dysmorphic syndrome-intellectual disability
